# PD232523

Organism: Homo sapiens
Source: Probes & Drugs

Targets (6):
- FTL (ferritin light chain): biochemical pActivity 4.4
- GAA (alpha glucosidase): biochemical pActivity 5.25
- HTT (huntingtin): biochemical pActivity 5.0
- LMNA (lamin A/C): biochemical pActivity 4.95
- MAPT (microtubule associated protein tau): biochemical pActivity 4.6
- RORC (RAR related orphan receptor C): biochemical pActivity 4.75
